Cell type: Conventional dendritic cell 2(cDC2), Liver
Species: Mus musculus
Database: CellMarker 2.0
Papers: XCR1 + type 1 conventional dendritic cells drive liver pathology in non-alcoholic steatohepatitis. Nature medicine 2021 (PMID 34017133)
Tissue: Liver
Condition: normal

Marker genes (2):
- Cd209a (CD209a antigen): experiment (PMID 34017133)
- Sirpa (signal-regulatory protein alpha): experiment (PMID 34017133)
